Organism: Homo sapiens
Source: Gene Ontology annotations
Aspect: biological process
Evidence codes: IDA direct assay

Genes annotated directly (1):
- MR1 (major histocompatibility complex, class I-related): involved in, IDA PMID:27043408

Further genes annotated to more specific terms (44):
HLA-F, HLA-DMB, DNM2, HLA-G, LNPEP, LGMN, HLA-DRB5, HLA-C, CD1A, HLA-B, PSMB10, CTSS, B2M, HLA-DOB, CTSF, CD1E, HLA-DMA, CTSL, HLA-DQA1, MFSD6, CD1D, MPEG1, PIKFYVE, IKBKB, HLA-DRB4,
HLA-E, FCGR2B, CTSD, HLA-DOA, HLA-DQB2, HLA-DRA, HLA-DPA1, HLA-A, CD1C, HLA-DPB1, IFI30, HLA-DRB1, CLEC4A, CTSV, HLA-DQA2, HLA-DRB3, CTSE, CD1B, HLA-DQB1

GO term: antigen processing and presentation of exogenous antigen
The process in which an antigen-presenting cell expresses antigen (peptide or lipid) of exogenous origin on its cell surface in association with an MHC protein complex.
Identifier: GO:0019884
Synonyms: antigen presentation, exogenous antigen
Parent terms: is a antigen processing and presentation
Child terms with annotated genes: antigen processing and presentation of exogenous peptide antigen (39); antigen processing and presentation, exogenous lipid antigen via MHC class Ib (5)
